# response to interleukin-11

Organism: Sus scrofa
Source: Gene Ontology annotations
Aspect: biological process
Evidence codes: IEA electronic annotation

Any process that results in a change in state or activity of a cell or an organism (in terms of movement, secretion, enzyme production, gene expression, etc.) as a result of an interleukin-11 stimulus.

Genes annotated directly (1):
- CITED1 (Cbp/p300 interacting transactivator with Glu/Asp rich carboxy-terminal domain 1): involved in, IEA

Further genes annotated to more specific terms (1):
- SBNO2 (strawberry notch homolog 2)

Identifier: GO:0071105
Synonyms: response to IL-11
Parent terms: is a response to cytokine
Child terms with annotated genes: cellular response to interleukin-11 (1)
